Set: MERESTINIB
Species: Homo sapiens
Database: Harmonizome dataset DGIdb Drug Targets 2026
Link: https://dgidb.org/results?searchType=drug&searchTerms=MERESTINIB
Set type: drug
Association: protein-drug associations by data aggregation and curation
Measurement: association by data aggregation

Genes (9):
TIE1, DDR1, MERTK, TEK, MAP3K20, MST1R, MET, AXL, FLT3
